Organism: Sus scrofa
Source: Gene Ontology annotations
Aspect: biological process
Evidence codes: IEA electronic annotation

Genes annotated directly (1):
- CCR2 (C-C motif chemokine receptor 2): involved in, IEA

GO term: positive regulation of CD8-positive, alpha-beta T cell extravasation
Any process that activates or increases the frequency, rate or extent of CD8-positive, alpha-beta T cell extravasation.
Identifier: GO:2000451
Parent terms: is a positive regulation of T cell extravasation; is a regulation of CD8-positive, alpha-beta T cell extravasation
Regulates: positively regulates CD8-positive, alpha-beta T cell extravasation
